Module: M13.19 Protein phosphorylation
Species: Homo sapiens
Database: BloodGen3 blood transcription modules
Module aggregate: A30
Method: co-expression across 16 blood transcriptome conditions

Genes (63):
- AKAP13 (A-kinase anchoring protein 13)
- DCUN1D1 (defective in cullin neddylation 1 domain containing 1)
- ZNF281 (zinc finger protein 281)
- PIK3CG (phosphatidylinositol-4,5-bisphosphate 3-kinase catalytic subunit gamma)
- HS.440088
- HS.516646
- HS.573541
- ZNF148 (zinc finger protein 148)
- PRPF40A (pre-mRNA processing factor 40A)
- ENTPD4 (ectonucleoside triphosphate diphosphohydrolase 4)
- GRB2 (growth factor receptor bound protein 2)
- CERT1 (ceramide transporter 1)
- TRA2A (transformer 2 alpha homolog)
- ZNF641 (zinc finger protein 641)
- TAOK1 (TAO kinase 1)
- TMX4 (thioredoxin related transmembrane protein 4)
- NRDE2 (NRDE-2, necessary for RNA interference, domain containing)
- ZBTB43 (zinc finger and BTB domain containing 43)
- MARK2 (microtubule affinity regulating kinase 2)
- ZNF12 (zinc finger protein 12)
- EP300 (EP300 lysine acetyltransferase)
- CARS1 (cysteinyl-tRNA synthetase 1)
- BAG4 (BAG cochaperone 4)
- CREBRF (CREB3 regulatory factor)
- SGK3 (serum/glucocorticoid regulated kinase family member 3)
- AKIRIN1 (akirin 1)
- RHOQ (ras homolog family member Q)
- SESTD1 (SEC14 and spectrin domain containing 1)
- PPTC7 (protein phosphatase targeting COQ7)
- THOC2 (THO complex subunit 2)
- GMCL1 (germ cell-less 1, spermatogenesis associated)
- CNST (consortin, connexin sorting protein)
- MAP3K5 (mitogen-activated protein kinase kinase kinase 5)
- UGGT1 (UDP-glucose glycoprotein glucosyltransferase 1)
- UPF2 (UPF2 regulator of nonsense mediated mRNA decay)
- OSBPL1A (oxysterol binding protein like 1A)
- MSL3 (MSL complex subunit 3)
- CEP350 (centrosomal protein 350)
- BANP (BTG3 associated nuclear protein)
- LRRCC1 (leucine rich repeat and coiled-coil centrosomal protein 1)
- RBM39 (RNA binding motif protein 39)
- ASXL2 (ASXL transcriptional regulator 2)
- UGCG (UDP-glucose ceramide glucosyltransferase)
- KCTD12 (potassium channel tetramerization domain containing 12)
- IFNAR2 (interferon alpha and beta receptor subunit 2)
- RFLNB (refilin B)
- SNTB2 (syntrophin beta 2)
- USP33 (ubiquitin specific peptidase 33)
- NUFIP2 (nuclear FMR1 interacting protein 2)
- RAD21 (RAD21 cohesin complex component)
- ZNF654 (zinc finger protein 654)
- DNAJB14 (DnaJ heat shock protein family (Hsp40) member B14)
- PLEKHB2 (pleckstrin homology domain containing B2)
- PDPK1 (3-phosphoinositide dependent protein kinase 1)
- NFIC (nuclear factor I C)
- RYBP (RING1 and YY1 binding protein)
- SRPK2 (SRSF protein kinase 2)
- KRCC1 (lysine rich coiled-coil 1)
- ISG20L2 (interferon stimulated exonuclease gene 20 like 2)
- MARCHF6
- CCNY (cyclin Y)
- RBM12B (RNA binding motif protein 12B)
- BAZ1A (bromodomain adjacent to zinc finger domain 1A)
